microRNA set: regulation of histone H4 acetylation (GO:0090239)
Species: Mus musculus
Database: miEAA, GO Annotations indirect mature

microRNAs (36):
- mmu-miR-505-5p
- mmu-miR-129-2-3p
- mmu-miR-3085-3p
- mmu-miR-290a-5p
- mmu-miR-709
- mmu-miR-466p-3p
- mmu-miR-3087-3p
- mmu-miR-466b-3p
- mmu-miR-335-5p
- mmu-miR-743a-3p
- mmu-miR-10b-5p
- mmu-miR-669h-3p
- mmu-miR-466m-3p
- mmu-miR-467g
- mmu-miR-466o-3p
- mmu-miR-669k-3p
- mmu-miR-1b-5p
- mmu-miR-3105-3p
- mmu-miR-743b-3p
- mmu-miR-466a-3p
- mmu-miR-3064-5p
- mmu-miR-568
- mmu-miR-466d-3p
- mmu-miR-3471
- mmu-miR-1896
- mmu-miR-297b-3p
- mmu-miR-149-5p
- mmu-miR-3470b
- mmu-miR-677-5p
- mmu-miR-466c-3p
- mmu-miR-129-1-3p
- mmu-miR-339-5p
- mmu-miR-292a-5p
- mmu-miR-466e-3p
- mmu-miR-10a-5p
- mmu-miR-466q
